Organism: Caenorhabditis elegans
Source: WormEnrichr library GO Cellular Component AutoRIF Predicted zscore
Set type: genes predicted for the term from their co-expression with genes already linked to it

Genes (200):
ceh-48, che-12, vab-1, C08G9.2, ceh-6, lat-1, Y39G10AR.11, zchc-1A, cla-1, F07C6.4, egl-30, R04E5.8, che-3, cutl-26, tol-1, daf-19, plx-2, gcy-8, grdn-1, nab-1, ifa-3, rpm-1, jip-1, lrch-1, rig-5,
C33D9.5, hbl-1, osm-12, W03G11.4, osg-1, cam-1, bbs-8, Y43F8C.3, arrd-4, C56G2.4, bug-1, set-19, C35E7.4, lim-4, ptp-3, lin-59, chd-7, cdh-4, K04F10.2, ast-1, dip-2, cnt-2, unc-44, syg-1, ldb-1,
ift-139, ptp-1, mbk-2, mab-20, toca-1, che-11, ptrg-1, rgs-1, sax-3, sad-1, unc-16, ceh-58, aat-3, mks-5, pqn-41, F20C5.6, snx-27, B0198.3, cdh-9, gogo-1, fmi-1, madd-2, B0228.6, ceh-44, grk-1,
F48E3.9, osm-1, lad-2, F38B6.6, daf-10, efn-4, bbs-2, let-526, max-1, wdfy-3, rpi-2, ncx-3, ddr-2, F54C8.6, syd-9, C06B8.7, fmil-1, spc-1, dpy-21, zoo-1, glr-1, lgl-1, del-2, afd-1, ncam-1,
rhgf-2, col-121, dep-1, igcm-2, nlr-1, syd-2, Y64G10A.7, cpna-5, unc-2, hmr-1, anoh-2, slo-1, egl-46, mks-3, F13E9.11, mapk-15, twk-11, wdr-60, mel-11, F10E7.9, C14A11.2, dyf-2, cbp-1, ten-1, dyf-1,
egl-27, unc-40, gpr-158, F33G12.6, scpl-3, F47G4.4, sam-10, vab-3, nrx-1, C52B9.8, cls-3, F07A5.4, jnk-1, set-20, jac-1, ppm-1.H, sup-37, dma-1, gei-8, ZK287.1, coh-1, unc-86, miz-1, unc-24, zfp-1,
dex-1, mig-38, set-16, unc-3, baz-2, F14B4.1, osm-5, rga-2, F46H5.4, magi-1, ddr-1, Y50D7A.8, unc-26, Y102A11A.9, sax-7, Y54G2A.26, unc-73, C05E11.3, F26F12.3, unc-79, ebax-1, crb-1, agr-1, dlg-1, jmjd-3.1,
daf-1, ccep-290, unc-70, cdh-3, zag-1, C29H12.6, ttx-1, aex-3, rin-1, unc-41, chts-1, Y73F8A.5, syd-1, mig-10, F32D1.3, ark-1, K09F5.6, rig-1, syg-2, bbs-9, F25F8.1, pac-1, che-2, F28E10.1, ric-19

Gene list: kinesin complex (GO:0005871)
